PFOCR Pathway Figure Associations 2024
Organism: Homo sapiens
Source: Harmonizome
Sets of genes/proteins extracted from pathway figures in research publications using optical character recognition, updated for 2024

PMC2603035__F3: BMP2, PAH, TGFB1
  Hereditary haemorrhagic telangiectasia: current views on genetics and mechanisms of disease (Pathway Figure Optical Character Recognition, )
PMC2064799__F9: CDC42, RHO, RHOA, SRC
  New calpain-dependent switch that controls cell spreading and retraction (Pathway Figure Optical Character Recognition, )
PMC11068999__F4: APC, CTNNB1, RB1
  Hh signaling pathway (Pathway Figure Optical Character Recognition, )
PMC11046441__F3: GC, KIN, MAK, MAL
  Diversity of metabolic arrangements for Alpha-glucan and disaccharide pathways in the context of prokaryotes (Pathway Figure Optical Character Recognition, )
PMC10929826__F8: HIF1A, IFNG, MTOR, MUC1, TBK1
  MUC1 promotes RIF by regulating macrophage ROS-SHP2 signaling pathway to up-regulate inflammatory response and inhibit angiogenesis (Pathway Figure Optical Character Recognition, )
PMC10556577__F1: ACTB, SMAD2, SMOX
  TGFB signaling pathways (Activin and Bone Morphogenetic Protein) (Pathway Figure Optical Character Recognition, )
PMC2649086__F7: KLF14, SIN3A, SP1
  KLF14-mediated TGFBRII silencing (Pathway Figure Optical Character Recognition, )
PMC10453317__F2: CRK, GAB1, GRB2
  GAB1 recruitment modes to activated receptors and major GAB1 signaling pathways (Pathway Figure Optical Character Recognition, )
PMC2955993__F3: C5, TLR1, TLR2
  Complement and Periodontitis (Pathway Figure Optical Character Recognition, )
PMC10041518__F5: CAD, DCK, DHODH, GPX4, HIF1A, UMPS
  Hyperactive nucleotide synthesis confers resistance to a range of therapeutic interventions (Pathway Figure Optical Character Recognition, )
PMC10341994__F8: BAX, BCL2, IL6
  Mechanism of AM polarization toward M1 phenotype and early apoptosis induced by rLLB exposure (Pathway Figure Optical Character Recognition, )
PMC1483167__F1: ABCA1, CYP11A1, FAS, LDLR
  Liver X receptor opens a new gateway to StAR and to steroid hormones (Pathway Figure Optical Character Recognition, )
PMC3039708__F2: MTOR, MYD88, PTEN, STAT1, TRAF6
  T cell coinhibition in prostate cancer: new immune evasion pathways and emerging therapeutics (Pathway Figure Optical Character Recognition, )
PMC2861953__F2: NTRK1, PTEN, RAP1B, RET, TSHR
  Altered signaling pathways and mouse models of thyroid cancer (Pathway Figure Optical Character Recognition, )
PMC2587085__F1: EGFR, ERBB2, ERBB3, ERBB4, SRC
  Targeting EGFR and Src Pathways in Head and Neck Cancer (Pathway Figure Optical Character Recognition, )
PMC10535706__F8: AHR, CTNNB1, ID2, TPH1
  Akkermansia muciniphila inhibits tryptophan metabolism via the AhR/Beta-catenin signaling pathway to counter the progression of colorectal cancer (Pathway Figure Optical Character Recognition, )
PMC3050844__F5: AR, CDK3, CTCF, MAL
  Aberrant Cell Cycle and Apoptotic Changes Characterise Severe Influenza A Infection - A Meta-Analysis of Genomic Signatures in Circulating Leukocytes (Pathway Figure Optical Character Recognition, )
PMC2912804__F7: AR, MT-CO2, EGFR, TLR4
  Role of PGE2 in bridging TLR4 signaling and intestinal tumorigenesis (Pathway Figure Optical Character Recognition, )
PMC2698322__F4: BAD, MDM2, TSC1, TSC2
  Key proteins regulated by PKB that are involved in metabolism (yellow); cell cycle progression (green); cellular growth (red); cell survival and apoptosis (blue); angiogenesis (orange) and neurological processes (purple) (Pathway Figure Optical Character Recognition, )
PMC10513393__F5: IL21R, IL23R, MTOR
  Cytokine-mediated signaling in T-cell lymphoma metabolic reprogramming (Pathway Figure Optical Character Recognition, )
PMC2360352__F1: BAD, EGFR, MTOR, PTEN
  Schematic depicting the central role of HER3 in mediating PI3K/Akt signalling downstream of the HER family (Pathway Figure Optical Character Recognition, )
PMC2679427__F1: AHR, ARNT, GSTA2, NQO1
  Regulation of rat GSTA2 and NQO1 gene expression (Pathway Figure Optical Character Recognition, )
PMC11034122__F6: CAD, COMT, PAH
  Comparative physiological, biochemical, metabolomic, and transcriptomic analyses reveal the formation mechanism of heartwood for Acacia melanoxylon (Pathway Figure Optical Character Recognition, )
PMC1856802__F2: APC, CTNNB1, GSK3B
  Canonical Wnt signalling pathway and its APC partner in colon cancer development (Pathway Figure Optical Character Recognition, )
PMC11124330__F17: CXCL3, CXCL5, MYD88, S100A8, S100A9, TLR4
  This study (Pathway Figure Optical Character Recognition, )
PMC10816282__F7: EIF2A, FOS, JUN, MMP1
  Proposed scheme for transcriptome stress response to APS (Pathway Figure Optical Character Recognition, )
PMC2834467__F2: ANGPTL4, CELSR2, MAPK1
  Map showing relationship between genes positively correlated with plasma estradiol superimposed on Ingenuity map (Pathway Figure Optical Character Recognition, )
PMC2677061__F1: GDNF, GFRA1, GFRA3, NGF, RET
  Postnatal Roles of GDNF Family Members in Nociceptors Plasticity. (Pathway Figure Optical Character Recognition, )
PMC10216079__F3: APC, CTNNB1, MTOR, PDK1, TNF
  Main signaling pathway in rheumatoid arthritis (Pathway Figure Optical Character Recognition, )
PMC1413813__F8: CAPG, IL1R1, MTOR, PDGFRB, SRF
  The signaling pathway regulating the expressions of SMAlpha-actin, SM-MHC, and calponin in SMCs on polymerized collagen in response to PDGF-BB/IL-1B costimulation (Pathway Figure Optical Character Recognition, )
